Organism: Escherichia coli K-12
Source: Gene Ontology annotations
Aspect: molecular function
Evidence codes: EXP inferred from experiment; IBA biological aspect of ancestor; IDA direct assay; IEA electronic annotation

Genes annotated directly (7):
- bcr (multidrug efflux pump Bcr): enables, IBA
- chaA (Na(+)/K(+):H(+) antiporter ChaA): enables, IDA PMID:8496184; IBA
- mdfA (multidrug efflux pump MdfA/Na(+):H(+) antiporter/K(+):H(+) antiporter): enables, IDA PMID:15371593; IBA
- mdtM (multidrug efflux pump/bile salt:H(+) antiporter/Na(+):H(+) antiporter/K(+):H(+) antiporter): enables, IDA PMID:23701827; IBA
- nhaA (Na(+):H(+) antiporter NhaA): enables, IDA PMID:1645730; EXP PMID:23836890; IDA PMID:2839489; EXP PMID:8383669; 1 more
- nhaB (Na(+):H(+) antiporter NhaB): enables, IDA PMID:1317851; IDA PMID:7929345; IEA; IBA
- yjcE (putative transporter YjcE): enables, IEA; IBA

GO term: sodium:proton antiporter activity
Enables the transfer of a solute or solutes from one side of a membrane to the other according to the reaction: Na+(out) + H+(in) = Na+(in) + H+(out).
Identifier: GO:0015385
Synonyms: sodium/hydrogen antiporter activity; sodium:hydrogen antiporter activity; sodium:hydrogen exchange activity; sodium:hydrogen exchanger
Parent terms: is a sodium ion transmembrane transporter activity; is a metal cation:proton antiporter activity
